Organism: Homo sapiens
Source: miEAA, miRTarBase mature

microRNAs (107):
- hsa-miR-6516-5p
- hsa-miR-6833-5p
- hsa-miR-6088
- hsa-miR-373-5p
- hsa-miR-20b-5p
- hsa-miR-5585-3p
- hsa-miR-4708-5p
- hsa-miR-7156-3p
- hsa-miR-548ar-3p
- hsa-miR-183-5p
- hsa-miR-371a-5p
- hsa-miR-196a-5p
- hsa-miR-3689b-3p
- hsa-miR-548az-3p
- hsa-miR-30b-3p
- hsa-miR-17-5p
- hsa-miR-4446-5p
- hsa-miR-1273h-5p
- hsa-miR-203b-3p
- hsa-miR-302f
- hsa-miR-584-5p
- hsa-miR-4752
- hsa-miR-3160-3p
- hsa-miR-5694
- hsa-miR-5579-5p
- hsa-miR-548a-3p
- hsa-miR-372-5p
- hsa-miR-106a-5p
- hsa-miR-106b-5p
- hsa-miR-371b-5p
- hsa-miR-3121-3p
- hsa-miR-6874-5p
- hsa-miR-30c-2-3p
- hsa-miR-7158-3p
- hsa-miR-6883-5p
- hsa-miR-641
- hsa-miR-548e-5p
- hsa-miR-802
- hsa-miR-593-5p
- hsa-miR-4487
- hsa-miR-6768-5p
- hsa-miR-6077
- hsa-miR-558
- hsa-miR-4728-5p
- hsa-miR-377-5p
- hsa-miR-513c-5p
- hsa-miR-5680
- hsa-miR-6780a-5p
- hsa-miR-432-5p
- hsa-miR-4289
- hsa-miR-149-3p
- hsa-miR-491-3p
- hsa-miR-1247-3p
- hsa-miR-7106-5p
- hsa-miR-6086
- hsa-miR-4789-3p
- hsa-miR-3689a-3p
- hsa-miR-6124
- hsa-miR-203a-3p
- hsa-miR-3617-5p
- hsa-miR-616-5p
- hsa-miR-3689c
- hsa-miR-25-5p
- hsa-miR-16-5p
- hsa-miR-3609
- hsa-miR-145-3p
- hsa-miR-6785-5p
- hsa-miR-6499-3p
- hsa-miR-455-3p
- hsa-miR-3148
- hsa-miR-362-3p
- hsa-miR-6788-5p
- hsa-miR-3190-3p
- hsa-miR-4668-5p
- hsa-miR-875-3p
- hsa-miR-887-5p
- hsa-miR-4803
- hsa-miR-7-5p
- hsa-miR-219b-3p
- hsa-miR-658
- hsa-miR-93-5p
- hsa-miR-8485
- hsa-miR-20a-5p
- hsa-miR-519d-3p
- hsa-miR-143-3p
- hsa-miR-4422
- hsa-miR-548e-3p
- hsa-miR-4728-3p
- hsa-miR-218-5p
- hsa-miR-548f-3p
- hsa-miR-30c-1-3p
- hsa-miR-5582-3p
- hsa-miR-329-3p
- hsa-miR-505-5p
- hsa-miR-4672
- hsa-miR-4729
- hsa-miR-6799-5p
- hsa-miR-6779-5p
- hsa-miR-4770
- hsa-miR-526b-3p
- hsa-miR-4302
- hsa-miR-514b-5p
- hsa-miR-603
- hsa-miR-3941
- hsa-miR-548ah-5p
- hsa-miR-3613-3p
- hsa-miR-4796-3p

microRNA set: DNTTIP2
